Inflammatory cardiomyopathy
Homo sapiens, Enrichr library DisGeNET

Set type: genes associated with a disease
Resource: https://www.disgenet.org

Genes (11):
- CCN1 (cellular communication network factor 1)
- CD247 (CD247 molecule)
- CD3D (CD3 delta subunit of T-cell receptor complex)
- CDKN1B (cyclin dependent kinase inhibitor 1B)
- EDN1 (endothelin 1)
- HPRT1 (hypoxanthine phosphoribosyltransferase 1)
- IL4 (interleukin 4)
- ISG15 (ISG15 ubiquitin like modifier)
- SLC3A2 (solute carrier family 3 member 2)
- TLR3 (toll like receptor 3)
- TLR4 (toll like receptor 4)
